Organism: Homo sapiens
Source: ChEA3 tissue library, liver
Content: genes co-expressed with the factor in samples of this tissue

Co-expressed genes (300):
EEF1A1P16 RP11-393K19.1 RPL4P4 WFDC9 MTRNR2L13 FAR2P3 FTH1P5 MTCO3P31 AC092646.2 HSD17B7P1 MUC7 FTH1P2 RNASE10 CTD-2552B11.3 C1orf141 CTB-47B8.4 AC136612.1 GAGE12C GAGE12D CCND3P1 RPS20P23 RPP40P1 ELAVL2 MTATP6P31 EEF1A1P12
AKR1B1P6 OR13D3P RP11-707M1.1 HMGN1P18 CTC-278L1.1 CELA1 AC104651.2 XIRP2 AC115283.1 CENPIP1 NF1P9 POTEB3 TUBG1P RP1-69B13.2 UQCRHP2 RP11-96K14.1 MYL6P2 FTMT PGBD4P8 RTN1 RP11-626K17.5 EEF1A1P7 DADB-110M10.7 XXBAC-BPG32J3.19 NBEAP1
MTCO2P31 RP11-406H23.5 CTD-2146O16.1 RP11-731C17.1 MS4A4E RP4-635A23.3 TXNP1 POTEB OR4G2P RP11-66N5.2 SMPD4P2 RP11-748H22.1 MCHR2 OR4K2 DUX4L50 MRPL45P1 TARDBPP2 EEF1A1P15 RPL37AP1 RP11-651J20.1 RP11-313I2.8 U66059.29 RP11-244F12.1 SLC25A5P5 RP11-613F22.7
MRPL2P1 RPL17P33 PSG7 LYPLA1P3 RP11-104C4.6 HMGN2P13 SLC9B1P4 DUX4L37 SOX11 RP11-147I11.1 EEF1DP8 RARRES2P11 NDUFS5P5 AC098614.1 OR7E109P PLCL1 BDP1P SEPTIN14P1 ZNF728 WASF1 AF121897.4 RP11-803A13.1 EEF1A1P17 PGAM4P2 TP53TG3D
RP11-3B12.4 RAP1BP1 SLX9P3 UBE2CP4 RPL12P39 DEFB108B RP11-573G6.2 ACTL7B AC087499.7 RP11-1012A1.7 PSAT1P4 RPS2P28 TUBB8P8 ECM1P2 GM2AP1 BCAR1P1 AC079834.1 OR4D5 RP11-137N23.1 OR6S1 OR11G2 RP11-126F18.2 FABP5P10 RP11-228G3.1 RPL23AP73
VDAC2P1 C1orf87 FABP3P2 BIRC8 VN1R79P EIF1P2 SLC25A5P9 RP11-8H2.1 RP11-147K6.2 PRDX2P1 PNPT1P2 MTND6P20 RP11-101B14.4 MTND4P2 KRTAP26-1 RP11-59E19.3 OR51N1P MTCYBP20 YME1L1P1 MTND3P10 OR6C5P TRBV21OR9-2 RP11-321E2.6 RP11-629P16.1 RPS4XP17
OR4U1P MSANTD2P1 RP11-96J19.4 RPL23P11 TMPRSS7 RP11-429P7.1 RP11-529A4.15 MTND4LP2 RPS27P5 RP11-598F17.2 AC015922.5 SIGLEC28P RP11-162D9.1 RP11-429O2.1 CYCSP8 RP11-399D15.1 RPS4XP8 DPPA5P1 SLC66A2P1 RP11-723C11.2 ANKRD62 RP11-1217F2.20 RP11-1114A5.6 SALL4P5 CTC-360J11.7
VSTM2B OR9A3P IMMP1LP2 PPIAP27 OR8S21P GDF6 C1orf198 RP11-72M10.7 AC096553.5 RFPL4AP3 CCND3P2 HNRNPA1P17 RP11-126D17.1 VN1R74P RP11-195C7.2 RP5-1053E7.2 TAAR9 SSBP2 PRELID3BP8 CTD-2315A10.2 RP11-538P18.1 MEP1AP4 RP11-359B20.1 GRAMD4P2 LHX8
TMEM114 AC092628.3 RP1-102E24.9 PRSS59P OR6R1P OR5A1 NEUROG1 RP11-737G21.1 RPL31P59 NDUFA5P10 RP6-29D12.3 RPS15AP25 DDX11L8 SLC25A20P1 GPR151 GGT8P RP11-60C6.3 ELL2P1 RPSAP43 PSMD12P1 RP11-140C5.3 BCRP5 MTND3P13 SDAD1P3 AIFM1P1
RP1-140K8.3 RPS15AP9 RPL10P1 RP11-247I13.6 RP11-389O22.5 SLC9A3P2 RP11-49E18.1 NF1P2 RPL23AP97 NPM1P18 IGHV3OR16-6 SLC7A15P HNRNPKP5 RP11-557F20.2 RP11-321A17.3 SPAG11B RP11-214N15.5 RPL36AP6 CYCSP1 CUL1P1 RP11-959F10.4 IGLJCOR18 PRTG RPL7P5 CFL1P8
NMBR RP11-313E4.1 EEF1DP6 RPS23P7 MEIS1 RP11-272G22.2 AC099535.4 NAA11 CD200R1L TMSB4XP2 RP11-446H18.1 TBC1D3P7 MTND2P21 RP11-702C7.1 PCDH7 RPS3AP22 USP8P1 MTND4LP14 CNGA4 OVCH1 GDI2P1 RPSAP40 PHB1P10 RPL19P11 RP11-123C5.5
BUD13P1 RP11-435P24.2 RP3-477M7.6 SIGLEC18P VPS35P1 PCDHB11 RP1-69E11.3 AC020983.5 AC002486.3 IL36A RP13-977E11.1 RP11-216L13.16 PMPCAP1 OR9K1P RP11-445N18.3 RPL30P14 SEPTIN7P8 SPMAP1 ABTB3 PSMD4P1 MTATP6P27 PTMAP3 MTND2P23 RBM20 RP11-439A17.5

Transcription factor: TBPL2 (TATA-box binding protein like 2)
